# KIN (Kin17 DNA and RNA binding protein)

Organism: Homo sapiens
Source: ChEA3 tissue library, liver
Content: genes co-expressed with the factor in samples of this tissue

Co-expressed genes (300):
RAD51C, ZNF333, ZNF26, ZDHHC15, ZNF268, PCDHB1, SCRG1, GDPGP1, CD3G, DCLRE1C, RNASEH2B, CEP83, ZNF527, CACNA1A, ALG14, DAAM1, RP11-503N18.5, ZNF70, CNR2, LLNLF-187D8.1, CSF2RA, PIAS2, ZNF66, ZNF546, ZNF688,
PARD6B, PPIL6, TRIM72, RP5-994D16.11, CDKL1, RP11-820K3.2, FAM110D, RPGRIP1, KIAA1210, RP11-111M22.2, ADRB1, SYT14, ZNF100, RP11-43P5.1, RP11-358L22.2, RP11-93O17.2, ZNF506, GPR85, SLC26A4, SAG, GPATCH2, GBP1P1, CELF5, MTHFD2P1, HMGN1P14,
AC083899.1, CTD-2062F14.2, SHOX, RPS2P45, TIMM50, MYO3B, RP5-928E24.4, UBTFL9, SLC25A48, CCR4, PCNX2, ZNF652, TOX4, RBFOX3, SERAC1, RP11-154D6.2, BCDIN3D, DNAJB5P1, TNFSF13B, STK31, HNRNPA1P54, OR7E148P, U2AF1L4, EYA1, RP11-113I24.1,
FAM76A, LRRC37A, ZBTB8B, PPM1N, ZNF284, GCM1, RP11-350G24.2, DPP6, DCUN1D3, CPEB1, NEK8, LMO3, MYOG, GABBR2, SPATA17, RAD52, WDR36, IL5RA, GRIA4, RSRC1, RPL7AP64, C9orf78, RP11-455G16.1, SENP2, SLU7,
RUFY2, KCNJ3, RPS3AP46, CYCSP35, CCNDBP1, RAD54L2, PIGX, RP11-112L18.1, MIMS1, RP11-386I23.1, MMACHC, FOXP2, CCDC90B, HTATSF1P1, EFR3B, TNFRSF13C, CRB1, ZNF426, CFAP251, ATXN3, INTS6, SLX4IP, ZNF397, RP11-354K4.1, RP11-435I10.5,
NOP58, OR7E55P, DELEC1, SYCP3, BTBD9, THAP6, RP11-529H22.1, WNT3, LNP1, TRO, BROX, RP3-468K18.5, CDKAL1, KHDC1, RBM22P2, LRRTM4, EMX2, PPIAL4G, RP11-539G18.1, SLC60A2P1, PGBD4, LSM6, ELAVL3, KLHL30, TNRC6B,
TPTE2P2, CHST5, VAMP2, TRIML2, RP11-308D16.1, CD47, GDAP2, UBE2V1P2, C10orf67, GPALPP1, RBM14-RBM4, SFI1, CTD-2369P2.10, FAM110B, VRK3, FERRY3, MORF4L1P1, XKR4, FBXL17, RHD, ZNF791, CEBPZOS, PXYLP1, RP4-569D19.5, KCNMB1,
RP11-584P21.4, RPL23A, NPFFR1, BBIP1, APOOP1, RP11-537I16.2, RP11-344N17.6, RIPPLY3, RP11-451O18.1, ZNF570, RP5-1106H14.1, RP11-146N23.1, RBMXL3, MRPS23, DDX43P1, IGFL2, RP11-346J10.3, PAN3, FAM221A, THAP5, FAF2P1, RP5-1121H13.1, KAT7, FGF8, BLTP3A,
RPL3, SLC30A7, ERHP1, USF1, MIR9-1HG, ZNF285, GYG2P1, AC091493.1, TIAL1, PLEKHA3, MAPK6P4, RP11-451G4.2, OR2A13P, RNASEH1, EXPH5, MRPL42, KLLN, RP11-185O21.1, CDC42SE1, RP11-54I5.1, CNKSR2, SUMO2P6, MTCYBP15, ZNF280B, SUZ12P1,
NMD3, CYB5R4, RAB2B, KB-1980E6.2, RP11-701H24.9, AFG3L2P1, ATP5PBP7, RP11-420K10.1, CEP152, C16orf54, GRAMD4P3, WFDC1, INO80C, CACNA1D, PSG2, CBLIF, FBXO48, ZNF492, GS1-304P7.2, ZNF483, PTGR2, LRRC4C, GRM3, SCUBE1, AC104297.1,
C19orf44, KRTAP5-4, C5orf63, ZNG1E, MEIOC, EIF1AXP2, RP11-612J15.3, CDH7, UBTFL11, MAB21L1, PRKN, RBBP5, AC009506.2, RP11-346C16.1, CYP2T3P, GRM7, NANOG, RP11-708H21.1, CYB5D2, CEP43, STAG2, DBX1, NOP56, ZRSR2, SLITRK2,
TM2D1, RAB12, ZNF713, FKBP9P1, SCRN3, KB-1247B1.1, PCBD2, RP3-425C14.7, ZNF566, AC007790.4, VDAC1P6, TMEM236, MARVELD2, AC004386.4, RP3-468K18.7, ASZ1, KCNK16, MTRFR, CTCFL, RP11-124D2.7, KXD1, CCDC38, DRAXIN, NPAP1, FAM133B
